Enxymatic creatinine in urine 30510 raw
Homo sapiens, Enrichr library UK Biobank GWAS v1

Set type: genes mapped to variants associated with a trait
Resource: https://www.ukbiobank.ac.uk/tag/gwas/

Genes (30):
TCF4, GATM, LHX9, GIPR, POLR1H, L3MBTL3, ZNF365, SNHG32, CPS1, ADRA2C, DMD, PCDH7, BMPR2, CD34, GOLGA6C, POR, CYP1A1, UMOD, AHR, GOLGA6D, HLA-A, CYP2A7, FUBP1, SKOR2, GNAZ,
AK5, CAVIN4, BARHL2, PHTF2, ADORA2A
